L-tyrosine:2-oxoglutarate transaminase activity
Caenorhabditis elegans, Gene Ontology annotations

Catalysis of the reaction: L-tyrosine + 2-oxoglutarate = 3-(4-hydroxyphenyl)pyruvate + L-glutamate.

Identifier: GO:0004838
Synonyms: L-tyrosine-2-oxoglutarate transaminase activity; L-tyrosine:2-oxoglutarate aminotransferase activity
Parent terms: is a aromatic-amino-acid:2-oxoglutarate transaminase activity
Aspect: molecular function
Evidence codes: EXP inferred from experiment; IBA biological aspect of ancestor; IEA electronic annotation

Genes annotated directly (1):
- tatn-1 (Tyrosine aminotransferase): enables, EXP PMID:31043480; IEA; IBA
